P03070
Homo sapiens, Harmonizome dataset Virus MINT Protein-Viral Protein Interactions

viral protein derived from Simian virus 40 (Virus MINT)

Set type: viral protein
Association: protein-viral protein associations from curated protein interaction studies
Measurement: association by literature curation

Genes (32):
PSMC5, RAN, FBXW11, EP300, TAF1, FBXW7, POLA1, TBP, CREBBP, TEAD1, BUB3, CDK1, UBTF, BTRC, GTF2B, SP1, RPA2, CCNA2, KPNA4, TP53, IRS1, H1-0, RB1, TOP1, HDAC1,
KPNA2, RPA1, PURA, BUB1, KIN, CSNK2A1, CDK2
